Organism: Homo sapiens
Source: Enrichr library Rummagene kinases
Set type: gene sets mined from supplementary tables of open-access papers
Resource: https://rummagene.com/

Genes (33):
- RASD1 (ras related dexamethasone induced 1)
- SLC9D1 (solute carrier family 9 member D1)
- FRMD8P1 (FERM domain containing 8 pseudogene 1)
- PFN2 (profilin 2)
- GFOD2 (Gfo/Idh/MocA-like oxidoreductase domain containing 2)
- ZNG1C (Zn regulated GTPase metalloprotein activator 1C)
- PIK3AP1 (phosphoinositide-3-kinase adaptor protein 1)
- ZNG1E (Zn regulated GTPase metalloprotein activator 1E)
- RPL4 (ribosomal protein L4)
- LGALS8 (galectin 8)
- HTRA1 (HtrA serine peptidase 1)
- TMEM204 (transmembrane protein 204)
- RXRA (retinoid X receptor alpha)
- FFAR2 (free fatty acid receptor 2)
- PHF20 (PHD finger protein 20)
- SLC27A3 (solute carrier family 27 member 3)
- KRT86 (keratin 86)
- ZNG1B (Zn regulated GTPase metalloprotein activator 1B)
- CASC3 (CASC3 exon junction complex subunit)
- IL15 (interleukin 15)
- ZNG1A (Zn regulated GTPase metalloprotein activator 1A)
- HDAC7 (histone deacetylase 7)
- SELENOM (selenoprotein M)
- BTG3 (BTG anti-proliferation factor 3)
- EXOC3L1 (exocyst complex component 3 like 1)
- UBR3 (ubiquitin protein ligase E3 component n-recognin 3)
- KLHDC3 (kelch domain containing 3)
- FRMD8 (FERM domain containing 8)
- SSH2 (slingshot protein phosphatase 2)
- ZNG1F (Zn regulated GTPase metalloprotein activator 1F)
- IL27 (interleukin 27)
- ALKBH7 (alkB homolog 7, RNA demethylase)
- HK3 (hexokinase 3)

Gene set: PMC10243915-uxad037 Suppl Supplementary Table s1a.pdf-11-MLKL MLKL
Study: PMC10243915
